alpha-1,6-mannosylglycoprotein 2-beta-N-acetylglucosaminyltransferase activity
Gallus gallus, Gene Ontology annotations

Catalysis of the reaction: UDP-N-acetyl-D-glucosamine + alpha-D-mannosyl-1,6-(N-acetyl-beta-D-glucosaminyl-1,2-alpha-D-mannosyl-1,3)-beta-D-mannosyl-R = UDP + N-acetyl-beta-D-glucosaminyl-1,2-alpha-D-mannosyl-1,6-(N-acetyl-beta-D-glucosaminyl-1,2-alpha-D-mannosyl-1,3)-beta-D-mannosyl-R.

Identifier: GO:0008455
Synonyms: alpha-1,6-mannosylglycoprotein beta-1,2-N-acetylglucosaminyltransferase activity
Parent terms: is a acetylglucosaminyltransferase activity; is a catalytic activity, acting on a glycoprotein
Aspect: molecular function
Evidence codes: IBA biological aspect of ancestor; IEA electronic annotation

Genes annotated directly (1):
- MGAT2 (alpha-1,6-mannosyl-glycoprotein 2-beta-N-acetylglucosaminyltransferase): enables, IEA; IBA
